Organism: Danio rerio
Source: Alliance of Genome Resources disease annotations
Evidence codes: IEA electronic annotation

Associated genes (51):
- ar (androgen receptor): implicated via orthology, IEA based on AR (Hsa)
- baxa (BCL2 associated X, apoptosis regulator a): marker via orthology, IEA based on Bax (Rno)
- bcl2a (BCL2 apoptosis regulator a): marker via orthology, IEA based on BCL2 (Hsa), Bcl2 (Rno)
- bcl2b (BCL2 apoptosis regulator b): marker via orthology, IEA based on BCL2 (Hsa)
- bcl2l1 (BCL2 like 1): marker via orthology, IEA based on BCL2L1 (Hsa)
- cav1 (caveolin 1): marker via orthology, IEA based on CAV1 (Hsa)
- ccng1 (cyclin G1): marker via orthology, IEA based on CCNG1 (Hsa)
- comta (catechol-O-methyltransferase a): marker via orthology, IEA based on COMT (Hsa) | implicated via orthology, IEA based on COMT (Hsa)
- comtb (catechol-O-methyltransferase b): implicated via orthology, IEA based on COMT (Hsa) | marker via orthology, IEA based on COMT (Hsa)
- csnk2b (casein kinase 2, beta polypeptide): marker via orthology, IEA based on CSNK2B (Hsa)
- ezh2 (enhancer of zeste 2 polycomb repressive complex 2 subunit): marker via orthology, IEA based on Ezh2 (Rno)
- faslg (Fas ligand (TNF superfamily, member 6)): marker via orthology, IEA based on FASLG (Hsa)
- fgf1a (fibroblast growth factor 1a): marker via orthology, IEA based on FGF1 (Hsa)
- fgf1b (fibroblast growth factor 1b): marker via orthology, IEA based on FGF1 (Hsa)
- fgf2 (fibroblast growth factor 2): marker via orthology, IEA based on FGF2 (Hsa)
- fgf7 (fibroblast growth factor 7): marker via orthology, IEA based on FGF7 (Hsa)
- fzd2 (frizzled class receptor 2): marker via orthology, IEA based on FZD2 (Hsa)
- hmga2 (high mobility group AT-hook 2): implicated via orthology, IEA based on HMGA2 (Hsa)
- hnrnpm (heterogeneous nuclear ribonucleoprotein M): marker via orthology, IEA based on HNRNPM (Hsa)
- igfbp6a (insulin like growth factor binding protein 6a): marker via orthology, IEA based on IGFBP6 (Hsa)
- igfbp6b (insulin like growth factor binding protein 6b): marker via orthology, IEA based on IGFBP6 (Hsa)
- kat6b (lysine acetyltransferase 6B): implicated via orthology, IEA based on KAT6B (Hsa)
- kif5c (kinesin family member 5C): marker via orthology, IEA based on KIF5C (Hsa)
- lnpep (leucyl and cystinyl aminopeptidase): marker via orthology, IEA based on LNPEP (Hsa)
- mki67 (marker of proliferation Ki-67): implicated via orthology, IEA based on Mki67 (Rno)
- mmp2 (matrix metallopeptidase 2): marker via orthology, IEA based on MMP2 (Hsa)
- myca (MYC proto-oncogene, bHLH transcription factor a): implicated via orthology, IEA based on Myc (Rno)
- mycb (MYC proto-oncogene, bHLH transcription factor b): implicated via orthology, IEA based on Myc (Rno)
- parp1 (poly (ADP-ribose) polymerase 1): marker via orthology, IEA based on Parp1 (Rno)
- pcna (proliferating cell nuclear antigen): marker via orthology, IEA based on PCNA (Hsa), Pcna (Rno)
- pcp4a (Purkinje cell protein 4a): marker via orthology, IEA based on PCP4 (Hsa)
- pcp4b (Purkinje cell protein 4b): marker via orthology, IEA based on PCP4 (Hsa)
- pdgfaa (platelet-derived growth factor alpha polypeptide a): marker via orthology, IEA based on PDGFA (Hsa)
- pdgfab (platelet-derived growth factor alpha polypeptide b): marker via orthology, IEA based on PDGFA (Hsa)
- pdgfba (platelet derived growth factor subunit Ba): marker via orthology, IEA based on PDGFB (Hsa)
- pdgfbb (platelet derived growth factor subunit Bb): marker via orthology, IEA based on PDGFB (Hsa)
- pgr (progesterone receptor): implicated via orthology, IEA based on PGR (Hsa)
- ptena (phosphatase and tensin homolog A): marker via orthology, IEA based on PTEN (Hsa)
- ptenb (phosphatase and tensin homolog B): marker via orthology, IEA based on PTEN (Hsa)
- ptger3 (prostaglandin E receptor 3 (subtype EP3)): marker via orthology, IEA based on PTGER3 (Hsa)
- ptk2aa (protein tyrosine kinase 2aa): implicated via orthology, IEA based on PTK2 (Hsa)
- ptk2ab (protein tyrosine kinase 2ab): implicated via orthology, IEA based on PTK2 (Hsa)
- sfrp1a (secreted frizzled-related protein 1a): marker via orthology, IEA based on SFRP1 (Hsa)
- sfrp1b (secreted frizzled-related protein 1b): marker via orthology, IEA based on SFRP1 (Hsa)
- tgfbr1a (transforming growth factor, beta receptor 1 a): implicated via orthology, IEA based on Tgfbr1 (Rno)
- tgfbr1b (transforming growth factor, beta receptor 1 b): implicated via orthology, IEA based on Tgfbr1 (Rno)
- tsc2 (TSC complex subunit 2): marker via orthology, IEA based on TSC2 (Hsa)
- wnt5b (wingless-type MMTV integration site family, member 5b): marker via orthology, IEA based on WNT5B (Hsa)
- wnt7aa (wingless-type MMTV integration site family, member 7Aa): marker via orthology, IEA based on WNT7A (Hsa)
- xrcc1 (X-ray repair complementing 1): implicated via orthology, IEA based on XRCC1 (Hsa)
- zgc:153993 (zgc:153993): marker via orthology, IEA based on Bax (Rno)

Further genes annotated to more specific terms (17):
- fh (fumarate hydratase)
- col4a2 (collagen, type IV, alpha 2)
- tnrc6ba (trinucleotide repeat containing adaptor 6Ba)
- gstm.2 (glutathione S-transferase mu tandem duplicate 2)
- cd44b (CD44 molecule (IN blood group) b)
- bet1l (Bet1 golgi vesicular membrane trafficking protein like)
- col6a3 (collagen, type VI, alpha 3)
- irs1 (insulin receptor substrate 1)
- dapk1 (death associated protein kinase 1)
- ada (adenosine deaminase)
- nuak1a (NUAK family, SNF1-like kinase, 1a)
- col4a1 (collagen, type IV, alpha 1)
- cd44a (CD44 molecule (IN blood group) a)
- gstm.1 (glutathione S-transferase mu, tandem duplicate 1)
- tnrc6bb.1 (trinucleotide repeat containing adaptor 6Bb.1)
- opcml (opioid binding protein/cell adhesion molecule-like)
- nuak1b (NUAK family, SNF1-like kinase, 1b)

Disease: leiomyoma
A cell type benign neoplasm that is a benign tumor of smooth muscle cells.
Identifier: DOID:127
Synonyms: fibroid; fibroids; Fibroid Tumor; Fibroid Tumors; Fibroid Uterus; Fibromyoma
Parent terms: is a cell type benign neoplasm; is a Muscle Tissue Neoplasms
Child terms with annotated genes: uterine fibroid (16); leiomyomatosis (3)
